Pathway: tyrosinemia type III pathway
Species: Rattus norvegicus
Database: Rat Genome Database Pathway Ontology annotations
Description: Type III tyrosinemia results from defects in the 4-hydroxyohenylpyruvate dioxygenase (HPD) enzyme that catalyzes the second step in the tyrosine degradation pathway.
Identifier: PW:0001610
Synonyms: tyrosinemia type III disease pathway
Parent terms: is a tyrosinemia pathway
Evidence codes: ISO sequence orthology

Genes annotated directly: ISO from SMPDB (18):
Abcb1a, Abcc1, Abcc2, Abcg2, Fah, Farsa, Farsb, Got1, Gstz1, Hgd, Hpd, Il4i1, Pah, Slco1b2, Tat, Tuba1b, Tubb1, Yars1
